Gene set: GOCC_PEPTIDASE_COMPLEX
Species: Homo sapiens
Database: MSigDB 2026.2.Hs, GO cellular component
Description: peptidase complex
Exact source: GO:1905368

Members (154):
PSME1, PSMA8, ATXN7L3, PSMD3, TAF10, F3, PSMA5, COLEC11, FCN2, SPG7, SF3B3, PSMB11, UBR1, PSMD11, USP46, MASP1, TPSB2, F8, ESPL1, F10, CASP9, CFLAR, PSMB3, SUPT7L, PSMB1,
F7, F9, USP7, PSMB8, USP1, PIGS, TAF12, CRADD, TADA3, PIGU, TAF6, PRICKLE1, FCN3, PMPCA, CAPNS2, PSMD13, CASP6, PSMB4, KAT2A, PLAUR, PSME3, SEM1, PSMF1, C3, SEC11A,
PSMA4, PIGK, ERAP1, TADA1, PSMD2, DNAJB2, MASP2, FADD, SUPT20HL2, TADA2B, ERAP2, CAPNS1, CFI, PAAF1, WDR20, PSMD1, TAF5L, ADRM1, PSMA6, SUPT20HL1, TAF9, PSMD14, USP22, F5, SPCS3,
PSMD4, PSMB10, CASP8, PSMD7, ZFAND2B, ATXN7, IDE, COLEC10, IMMP1L, ENY2, KLKB1, PSMB2, PSMC1, HSPB1, FAP, PSME4, ZFAND2A, PSMC3, PSMA2, PTTG1, F12, PSMC2, TADA2A, PSMD9, SEC11B,
PSMB7, DMWD, TAF6L, PSMD6, PSMC6, PSMB5, SPCS1, SUPT3H, FCN1, KAT2B, SF3B5, PSMA1, PLAU, HTRA2, SPCS2, PSMB6, GPAA1, TRIM27, THBD, CASP1, PSMD10, PSMB9, VCP, SGF29, AFG3L2,
UQCRC1, PSMD12, PROC, PSMD8, TPSAB1, MBL2, F2, PIDD1, CAPN2, CASP7, CFH, UBQLN4, IMMP2L, PSMC5, PSMD5, TRRAP, PSMA7, PSMA3, WDR48, F11, PIGT, CASP3, PMPCB, PSME2, PSMC4,
USP12, SEC11C, SUPT20H, CASP2
